bone
Sus scrofa, TISSUES (Jensen lab), knowledge channel; confidence from 1 to 5

The hard form of connective tissue that constitutes the majority of the skeleton of most vertebrates; it consists of an organic component (the cells and matrix) and an inorganic, or mineral, component; the matrix contains a framework of collagenous fibers and is impregnated with the mineral component, chiefly calcium phosphate (85 per cent) and calcium carbonate (10 per cent), which imparts the quality of rigidity to bone.

Identifier: BTO:0000140
Parent terms: is a connective tissue; part of skeletal system
Aspect: BrendaTissueOBO

Genes annotated directly (3):
- BGLAP (bone gamma-carboxyglutamate protein): confidence 4, UniProtKB-RC
- IBSP (integrin binding sialoprotein): confidence 4, UniProtKB-RC
- SPP1 (secreted phosphoprotein 1): confidence 4, UniProtKB-RC
